Disease: Malignant neoplasm of urinary bladder
Species: Homo sapiens
Database: DisGeNET, curated associations
UMLS: C0005684
Class: Neoplastic Process

Associated genes (141):
- FGFR3 (fibroblast growth factor receptor 3): score 0.80; CGI, CTD, UNIPROT; 6 papers
- HRAS (HRas proto-oncogene, GTPase): score 0.70; CGI, CTD; 3 papers
- KRAS (KRas proto-oncogene, GTPase): score 0.70; CTD, UNIPROT; 1 papers
- ATM (ATM serine/threonine kinase): score 0.69; CGI, CTD; 1 papers
- CDH1 (cadherin 1): score 0.69; CTD; 2 papers
- RB1 (RB transcriptional corepressor 1): score 0.61; CGI, CTD; 0 papers
- NQO1 (NAD(P)H quinone dehydrogenase 1): score 0.60; CTD; 1 papers
- ERCC2 (ERCC excision repair 2, TFIIH core complex helicase subunit): score 0.60; CGI, CTD; 2 papers
- GSTP1 (glutathione S-transferase pi 1): score 0.60; CTD; 3 papers
- TP53 (tumor protein p53): score 0.60; CTD; 5 papers
- KDM6A (lysine demethylase 6A): score 0.56; CGI, CTD; 1 papers
- STAG2 (STAG2 cohesin complex component): score 0.56; CGI, CTD; 3 papers
- PSCA (prostate stem cell antigen): score 0.50; CTD; 2 papers
- TACC3 (transforming acidic coiled-coil containing protein 3): score 0.47; CTD; 1 papers
- NAT1 (N-acetyltransferase 1): score 0.40; CTD; 1 papers
- NAT2 (N-acetyltransferase 2): score 0.40; CTD; 5 papers
- CDKN1A (cyclin dependent kinase inhibitor 1A): score 0.40; CTD; 1 papers
- CDKN2A (cyclin dependent kinase inhibitor 2A): score 0.40; CTD; 2 papers
- EGFR (epidermal growth factor receptor): score 0.40; CTD; 2 papers
- MTOR (mechanistic target of rapamycin kinase): score 0.40; CGI; 0 papers
- GPX1 (glutathione peroxidase 1): score 0.40; CTD; 1 papers
- GSTM1 (glutathione S-transferase mu 1): score 0.40; CTD; 2 papers
- IGF1 (insulin like growth factor 1): score 0.40; CTD; 1 papers
- CXCL8 (C-X-C motif chemokine ligand 8): score 0.40; CTD; 1 papers
- MMP2 (matrix metallopeptidase 2): score 0.40; CTD; 1 papers
- MMP9 (matrix metallopeptidase 9): score 0.40; CTD; 1 papers
- MTHFR (methylenetetrahydrofolate reductase): score 0.40; CTD; 1 papers
- MYC (MYC proto-oncogene, bHLH transcription factor): score 0.40; CTD; 1 papers
- PTGS2 (prostaglandin-endoperoxide synthase 2): score 0.40; CTD; 7 papers
- SOD2 (superoxide dismutase 2): score 0.40; CTD; 2 papers
- TERT (telomerase reverse transcriptase): score 0.40; CTD; 1 papers
- TNF (tumor necrosis factor): score 0.40; CTD; 1 papers
- TSC1 (TSC complex subunit 1): score 0.40; CGI; 0 papers
- RASSF1 (Ras association domain family member 1): score 0.40; CTD; 1 papers
- CLPTM1L (CLPTM1 like): score 0.40; CTD; 1 papers
- MIR145 (microRNA 145): score 0.40; CTD; 1 papers
- IL2 (interleukin 2): score 0.39; CTD; 2 papers
- FAS (Fas cell surface death receptor): score 0.38; CTD; 1 papers
- KLF5 (KLF transcription factor 5): score 0.37; CTD; 1 papers
- CCNE1 (cyclin E1): score 0.37; CTD; 2 papers
- ESR1 (estrogen receptor 1): score 0.37; CTD; 1 papers
- NOTCH1 (notch receptor 1): score 0.37; CGI; 0 papers
- SOX2 (SRY-box transcription factor 2): score 0.37; CTD; 1 papers
- MIR100 (microRNA 100): score 0.37; CTD; 1 papers
- ESR2 (estrogen receptor 2): score 0.36; CTD; 1 papers
- GLI1 (GLI family zinc finger 1): score 0.36; CTD; 1 papers
- MIR29C (microRNA 29c): score 0.36; CTD; 1 papers
- MIR99A (microRNA 99a): score 0.36; CTD; 1 papers
- TYMP (thymidine phosphorylase): score 0.34; CTD; 2 papers
- ERBB3 (erb-b2 receptor tyrosine kinase 3): score 0.34; CGI; 0 papers
- ERCC4 (ERCC excision repair 4, endonuclease catalytic subunit): score 0.34; CTD; 1 papers
- NOTCH2 (notch receptor 2): score 0.34; CGI; 0 papers
- KMT2D (lysine methyltransferase 2D): score 0.34; CTD; 1 papers
- HMGN5 (high mobility group nucleosome binding domain 5): score 0.34; CTD; 1 papers
- GSTZ1 (glutathione S-transferase zeta 1): score 0.33; CTD; 1 papers
- HMGB3 (high mobility group box 3): score 0.33; CTD; 1 papers
- MDM4 (MDM4 regulator of p53): score 0.33; CGI; 0 papers
- POLB (DNA polymerase beta): score 0.33; CTD; 1 papers
- TIMP2 (TIMP metallopeptidase inhibitor 2): score 0.33; CTD; 1 papers
- UGT2B7 (UDP glucuronosyltransferase family 2 member B7): score 0.33; CTD; 1 papers
- AS3MT (arsenite methyltransferase): score 0.33; CTD; 3 papers
- LOXL4 (lysyl oxidase like 4): score 0.33; CTD; 1 papers
- CREBBP (CREB binding lysine acetyltransferase): score 0.32; CTD; 1 papers
- CSF3 (colony stimulating factor 3): score 0.32; CTD; 2 papers
- CYP4B1 (cytochrome P450 family 4 subfamily B member 1): score 0.32; CTD; 1 papers
- IFNA2 (interferon alpha 2): score 0.32; CTD; 1 papers
- IGFBP3 (insulin like growth factor binding protein 3): score 0.32; CTD; 1 papers
- IGFBP5 (insulin like growth factor binding protein 5): score 0.32; CTD; 1 papers
- MPO (myeloperoxidase): score 0.32; CTD; 1 papers
- MT3 (metallothionein 3): score 0.32; CTD; 1 papers
- PRSS3 (serine protease 3): score 0.32; CTD; 1 papers
- SLC19A1 (solute carrier family 19 member 1): score 0.32; CTD; 1 papers
- ARID1A (AT-rich interaction domain 1A): score 0.32; CTD; 1 papers
- HDAC4 (histone deacetylase 4): score 0.32; CTD; 1 papers
- FERMT2 (FERM domain containing kindlin 2): score 0.32; CTD; 1 papers
- GSTO2 (glutathione S-transferase omega 2): score 0.32; CTD; 1 papers
- MIR532 (microRNA 532): score 0.32; CTD; 1 papers
- ACHE (acetylcholinesterase (Yt blood group)): score 0.31; CTD; 1 papers
- BIRC3 (baculoviral IAP repeat containing 3): score 0.31; CTD; 1 papers
- BRCA2 (BRCA2 DNA repair associated): score 0.31; UNIPROT; 0 papers
- EP300 (EP300 lysine acetyltransferase): score 0.31; CTD; 1 papers
- FANCA (FA complementation group A): score 0.31; CTD; 1 papers
- BPTF (bromodomain PHD finger transcription factor): score 0.31; CTD; 1 papers
- HOXA9 (homeobox A9): score 0.31; CTD; 1 papers
- IFNB1 (interferon beta 1): score 0.31; CTD; 1 papers
- LIG1 (DNA ligase 1): score 0.31; CTD; 1 papers
- LOXL1 (lysyl oxidase like 1): score 0.31; CTD; 1 papers
- KMT2A (lysine methyltransferase 2A): score 0.31; CTD; 1 papers
- MT2A (metallothionein 2A): score 0.31; CTD; 2 papers
- POR (cytochrome p450 oxidoreductase): score 0.31; CTD; 1 papers
- PPP3CC (protein phosphatase 3 catalytic subunit gamma): score 0.31; CTD; 1 papers
- TFRC (transferrin receptor): score 0.31; CTD; 1 papers
- TRPV1 (transient receptor potential cation channel subfamily V member 1): score 0.31; CTD; 1 papers
- USP7 (ubiquitin specific peptidase 7): score 0.31; CTD; 1 papers
- BAP1 (BRCA1 associated deubiquitinase 1): score 0.31; CTD; 1 papers
- EOMES (eomesodermin): score 0.31; CTD; 1 papers
- INPP4B (inositol polyphosphate-4-phosphatase type II B): score 0.31; CTD; 1 papers
- APOBEC3B (apolipoprotein B mRNA editing enzyme catalytic subunit 3B): score 0.31; CTD; 2 papers
- MIR34B (microRNA 34b): score 0.31; CTD; 1 papers
- MIR4324 (microRNA 4324): score 0.31; CTD; 1 papers
- AMFR (autocrine motility factor receptor): score 0.30; CTD; 1 papers
- ANPEP (alanyl aminopeptidase, membrane): score 0.30; CTD; 1 papers
- AQP3 (aquaporin 3 (Gill blood group)): score 0.30; CTD; 1 papers
- RHOA (ras homolog family member A): score 0.30; CTD; 1 papers
- ATP5F1D (ATP synthase F1 subunit delta): score 0.30; CTD; 1 papers
- NCAN (neurocan): score 0.30; CTD; 1 papers
- ENO2 (enolase 2): score 0.30; CTD; 1 papers
- FANCC (FA complementation group C): score 0.30; CGI; 0 papers
- ISL1 (ISL LIM homeobox 1): score 0.30; CTD; 1 papers
- KRT16 (keratin 16): score 0.30; CTD; 1 papers
- LAMA2 (laminin subunit alpha 2): score 0.30; CTD; 1 papers
- MAGEA9 (MAGE family member A9): score 0.30; CTD; 1 papers
- MT1A (metallothionein 1A): score 0.30; CTD; 1 papers
- PSMB2 (proteasome 20S subunit beta 2): score 0.30; CTD; 1 papers
- NECTIN2 (nectin cell adhesion molecule 2): score 0.30; CTD; 1 papers
- SRC (SRC proto-oncogene, non-receptor tyrosine kinase): score 0.30; CTD; 2 papers
- PRDM2 (PR/SET domain 2): score 0.30; CTD; 1 papers
- SMC1A (structural maintenance of chromosomes 1A): score 0.30; CTD; 1 papers
- GGH (gamma-glutamyl hydrolase): score 0.30; CTD; 1 papers
- NCOR1 (nuclear receptor corepressor 1): score 0.30; CTD; 1 papers
- RALGPS1 (Ral GEF with PH domain and SH3 binding motif 1): score 0.30; CTD; 1 papers
- ESPL1 (extra spindle pole bodies like 1, separase): score 0.30; CTD; 1 papers
- SLC12A7 (solute carrier family 12 member 7): score 0.30; CTD; 1 papers
- FBXW8 (F-box and WD repeat domain containing 8): score 0.30; CTD; 1 papers
- PABPC1 (poly(A) binding protein cytoplasmic 1): score 0.30; CTD; 1 papers
- SMC1B (structural maintenance of chromosomes 1B): score 0.30; CTD; 1 papers
- ASAP1 (ArfGAP with SH3 domain, ankyrin repeat and PH domain 1): score 0.30; CTD; 1 papers
- ANKFY1 (ankyrin repeat and FYVE domain containing 1): score 0.30; CTD; 1 papers
- ASXL2 (ASXL transcriptional regulator 2): score 0.30; CTD; 1 papers
- KMT2C (lysine methyltransferase 2C): score 0.30; CTD; 1 papers
- TBL1XR1 (TBL1X/Y related 1): score 0.30; CGI; 0 papers
- CHD6 (chromodomain helicase DNA binding protein 6): score 0.30; CTD; 1 papers
- IGSF21 (immunoglobin superfamily member 21): score 0.30; CTD; 1 papers
- NRSN1 (neurensin 1): score 0.30; CTD; 1 papers
- VWA3A (von Willebrand factor A domain containing 3A): score 0.30; CTD; 1 papers
- MAPK15 (mitogen-activated protein kinase 15): score 0.30; CTD; 1 papers
- CALHM1 (calcium homeostasis modulator 1): score 0.30; CTD; 1 papers
- OR8S1 (olfactory receptor family 8 subfamily S member 1): score 0.30; CTD; 1 papers
- YJEFN3 (YjeF N-terminal domain containing 3): score 0.30; CTD; 1 papers
- ANXA2R (annexin A2 receptor): score 0.30; CTD; 1 papers
- MIR33B (microRNA 33b): score 0.30; CTD; 1 papers
